# spermatogenic failure 38

Organism: Xenopus tropicalis
Source: Alliance of Genome Resources disease annotations
Evidence codes: IEA electronic annotation

A spermatogenic failure characterized by multiple morphologic abnormalities of the flagella resulting in infertility and asthenoteratozoospermia that has material basis in homozygous or compound heterozygous mutation in the ARMC2 gene on chromosome 6q21.

Associated genes (1):
- armc2 (armadillo repeat containing 2): implicated via orthology, IEA based on ARMC2 (Hsa), Armc2 (Mmu)

Identifier: DOID:0111919
Synonyms: ARMC2-RELATED DISORDER; SPGF38
Parent terms: is a autosomal recessive disease; is a spermatogenic failure
